microRNA set: Slc5a3
Species: Mus musculus
Database: miEAA, NPInter mature

microRNAs (3):
mmu-miR-124-3p, mmu-miR-294-3p, mmu-miR-467f
